response to denervation involved in regulation of muscle adaptation
Homo sapiens, Gene Ontology annotations

Any process that results in a change in state or activity of a cell or an organism (in terms of movement, secretion, enzyme production, gene expression, etc.) as a result of a denervation stimulus. This process occurs as part of the regulation of muscle adaptation.

Identifier: GO:0014894
Parent terms: is a response to muscle inactivity; part of regulation of muscle adaptation
Aspect: biological process
Evidence codes: IEA electronic annotation; ISS sequence or structural similarity

Genes annotated directly (8):
- HDAC4 (histone deacetylase 4): involved in, ISS
- DAG1 (dystroglycan 1): involved in, IEA
- CASQ1 (calsequestrin 1): involved in, IEA
- FBXO32 (F-box protein 32): involved in, ISS; IEA
- MYOG (myogenin): involved in, ISS; IEA
- ACTN3 (actinin alpha 3): involved in, ISS; IEA
- DMD (dystrophin): involved in, IEA
- SCN5A (sodium voltage-gated channel alpha subunit 5): involved in, ISS
